Fowlpox virus strain NVSL: curated Gene Ontology annotations
Source: UniProt-GOA
Evidence codes: EXP inferred from experiment; IDA direct assay; ISS sequence or structural similarity

host cell endoplasmic reticulum (cellular component, GO:0044165)
- OPG054 (Serine/threonine-protein kinase 2): located in, ISS

host cell endoplasmic reticulum-Golgi intermediate compartment (cellular component, GO:0044172)
- OPG054: located in, ISS

host cell mitochondrion (cellular component, GO:0033650)
- FPV039 (Apoptosis regulator Bcl-2 homolog): located in, EXP PMID:17686864

virion membrane (cellular component, GO:0055036)
- OPG099 (Entry-fusion complex associated protein OPG095): located in, ISS
- OPG086 (Entry-fusion complex protein OPG086): located in, ISS

5'-3' RNA polymerase activity (molecular function, GO:0034062)
- OPG105 (DNA-directed RNA polymerase 147 kDa polypeptide): enables, ISS
- OPG103 (DNA-directed RNA polymerase 22 kDa subunit): enables, ISS

crossover junction DNA endonuclease activity (molecular function, GO:0008821)
- FPV187 (Holliday junction resolvase): enables, IDA PMID:22581770

mRNA 5'-triphosphate monophosphatase activity (molecular function, GO:0140818)
- FPV146 (mRNA-capping enzyme catalytic subunit): enables, ISS

methyltransferase cap1 activity (molecular function, GO:0004483)
- OPG102 (Cap-specific mRNA (nucleoside-2'-O-)-methyltransferase): enables, ISS
